# histone H4 reader activity

Organism: Canis lupus familiaris
Source: Gene Ontology annotations
Aspect: molecular function
Evidence codes: IEA electronic annotation

A histone reader that specifically binds either to an unmodified histone H4 or a form modified by a post-translational modification on a specific residue. The most common PTMs on histones are methylation, acetylation and phosphorylation.

Genes annotated directly (2):
- THAP7 (THAP domain containing 7): enables, IEA
- BRDT (bromodomain testis associated): enables, IEA

Further genes annotated to more specific terms (8):
MBTD1, L3MBTL2, BRD2, TP53BP1, KDM4A, PWP1, TTLL12, NCAPD3

Identifier: GO:0140008
Parent terms: is a histone reader activity
Child terms with annotated genes: histone H4K20me2 reader activity (5); histone H4K12ac reader activity (1); histone H4K5ac reader activity (1); histone H4K20me1 reader activity (3); histone H4K20me3 reader activity (1)
